Gene list: meckel's diverticulum
Species: Homo sapiens
Database: Harmonizome dataset DISEASES Text-mining Gene-Disease Association Evidence Scores
Description: OMIM mapping confirmed by DO. [SN]. (Human Disease Ontology, DOID_9487)
Set type: disease
Association: gene-disease associations from automated text-mining of biomedical literature
Measurement: association by text-mining

Genes (33):
- OMD (osteomodulin)
- HDAC11 (histone deacetylase 11)
- CTRC (chymotrypsin C)
- LAMP3 (lysosome associated membrane protein 3)
- DLG3 (discs large MAGUK scaffold protein 3)
- ADAR (adenosine deaminase RNA specific)
- FGD1 (FYVE, RhoGEF and PH domain containing 1)
- HSPB8 (heat shock protein family B (small) member 8)
- GCG (glucagon)
- FOXA2 (forkhead box A2)
- SDF4 (stromal cell derived factor 4)
- UBE2K (ubiquitin conjugating enzyme E2 K)
- TEF (TEF transcription factor, PAR bZIP family member)
- MALT1 (MALT1 paracaspase)
- LAX1 (lymphocyte transmembrane adaptor 1)
- FOXL2 (forkhead box L2)
- MAN2C1 (mannosidase alpha class 2C member 1)
- HRH2 (histamine receptor H2)
- GATA4 (GATA binding protein 4)
- SST (somatostatin)
- BIRC3 (baculoviral IAP repeat containing 3)
- FOXM1 (forkhead box M1)
- CDX2 (caudal type homeobox 2)
- MNX1 (motor neuron and pancreas homeobox 1)
- PER1 (period circadian regulator 1)
- MUC2 (mucin 2, oligomeric mucus/gel-forming)
- MMP8 (matrix metallopeptidase 8)
- SMAD4 (SMAD family member 4)
- SMUG1 (single-strand-selective monofunctional uracil-DNA glycosylase 1)
- PDGFRA (platelet derived growth factor receptor alpha)
- SHH (sonic hedgehog signaling molecule)
- ZNF135 (zinc finger protein 135)
- BCL6 (BCL6 transcription repressor)
